Phenotype: Overweight
Organism: Homo sapiens
Source: Human Phenotype Ontology gene annotations
Increased body weight with a body mass index of 25-29.9 kg per square meter.
Identifier: HP:0025502
Parent terms: is a Increased body weight

Genes with this phenotype in their diseases (53):
- ABCB4 (ATP binding cassette subfamily B member 4): Low phospholipid-associated cholelithiasis (ORPHA:69663, frequent)
- ABCC8 (ATP binding cassette subfamily C member 8): MODY (ORPHA:552, occasional)
- ACADVL (acyl-CoA dehydrogenase very long chain): Very long chain acyl-CoA dehydrogenase deficiency (ORPHA:26793, occasional)
- ADGRL1 (adhesion G protein-coupled receptor L1): developmental delay, behavioral abnormalities, and neuropsychiatric disorders (OMIM:620065, 4/9)
- AP1S3 (adaptor related protein complex 1 subunit sigma 3): Generalized pustular psoriasis (ORPHA:247353, frequent)
- AP4B1 (adaptor related protein complex 4 subunit beta 1): Severe intellectual disability and progressive spastic paraplegia (ORPHA:280763, occasional); hereditary spastic paraplegia 47 (OMIM:614066, 2/3)
- AP4E1 (adaptor related protein complex 4 subunit epsilon 1): Severe intellectual disability and progressive spastic paraplegia (ORPHA:280763, occasional); hereditary spastic paraplegia 51 (OMIM:613744, 2/8)
- AP4M1 (adaptor related protein complex 4 subunit mu 1): Severe intellectual disability and progressive spastic paraplegia (ORPHA:280763, occasional)
- AP4S1 (adaptor related protein complex 4 subunit sigma 1): Severe intellectual disability and progressive spastic paraplegia (ORPHA:280763, occasional)
- APPL1 (adaptor protein, phosphotyrosine interacting with PH domain and leucine zipper 1): MODY (ORPHA:552, occasional)
- ASH1L (ASH1 like histone lysine methyltransferase): intellectual developmental disorder, autosomal dominant 52 (OMIM:617796, 1/5)
- BLK (BLK proto-oncogene, Src family tyrosine kinase): MODY (ORPHA:552, occasional); maturity-onset diabetes of the young type 11 (OMIM:613375)
- CEL (carboxyl ester lipase): MODY (ORPHA:552, occasional)
- CFAP418 (cilia and flagella associated protein 418): bardet-biedl syndrome 21 (OMIM:617406)
- CHD8 (chromodomain helicase DNA binding protein 8): intellectual developmental disorder with autism and macrocephaly (OMIM:615032, 3/20)
- CREBBP (CREB binding lysine acetyltransferase): Menke-Hennekam syndrome (ORPHA:592574, occasional)
- CTSK (cathepsin K): Pycnodysostosis (ORPHA:763, occasional)
- EHMT1 (euchromatic histone lysine methyltransferase 1): Kleefstra syndrome 1 (OMIM:610253, 39/109)
- FOXP1 (forkhead box P1): FOXP1 Syndrome (ORPHA:391372, occasional)
- GCK (glucokinase): MODY (ORPHA:552, occasional)
- HESX1 (HESX homeobox 1): Hypothyroidism due to deficient transcription factors involved in pituitary development or function (ORPHA:226307, occasional)
- HNF1A (HNF1 homeobox A): MODY (ORPHA:552, occasional)
- HNF4A (hepatocyte nuclear factor 4 alpha): MODY (ORPHA:552, occasional)
- IGSF1 (immunoglobulin superfamily member 1): X-linked central congenital hypothyroidism with late-onset testicular enlargement (OMIM:300888)
- IL36RN (interleukin 36 receptor antagonist): Generalized pustular psoriasis (ORPHA:247353, frequent)
- INS (insulin): MODY (ORPHA:552, occasional)
- KCNJ11 (potassium inwardly rectifying channel subfamily J member 11): MODY (ORPHA:552, occasional)
- KLF11 (KLF transcription factor 11): MODY (ORPHA:552, occasional)
- LHX3 (LIM homeobox 3): Hypothyroidism due to deficient transcription factors involved in pituitary development or function (ORPHA:226307, occasional)
- LHX4 (LIM homeobox 4): Hypothyroidism due to deficient transcription factors involved in pituitary development or function (ORPHA:226307, occasional)
- LMNA (lamin A/C): familial partial lipodystrophy, Dunnigan type (OMIM:151660, 42/102)
- LRRC7 (leucine rich repeat containing 7): autosomal dominant intellectual developmental disorder 77 (OMIM:621415, 1/1)
- MYT1L (myelin transcription factor 1 like): MYT1L-related developmental delay-intellectual disability-obesity syndrome (ORPHA:647799, occasional)
- NEUROD1 (neuronal differentiation 1): MODY (ORPHA:552, occasional)
- OTX2 (orthodenticle homeobox 2): syndromic microphthalmia type 5 (OMIM:610125, 1/1)
- PAX4 (paired box 4): MODY (ORPHA:552, occasional)
- PDSS1 (decaprenyl diphosphate synthase subunit 1): deafness-encephaloneuropathy-obesity-valvulopathy syndrome (OMIM:614651, 1/2)
- PDX1 (pancreatic and duodenal homeobox 1): MODY (ORPHA:552, occasional)
- POU1F1 (POU class 1 homeobox 1): Hypothyroidism due to deficient transcription factors involved in pituitary development or function (ORPHA:226307, occasional)
- PROP1 (PROP paired-like homeobox 1): Hypothyroidism due to deficient transcription factors involved in pituitary development or function (ORPHA:226307, occasional)
- PSMD12 (proteasome 26S subunit, non-ATPase 12): Stankiewicz-Isidor syndrome (OMIM:617516, 1/1)
- SATB1 (SATB homeobox 1): KOHLSCHUTTER-TONZ SYNDROME-LIKE (OMIM:619229, 2/25)
- SLC9A7 (solute carrier family 9 member A7): intellectual developmental disorder, X-linked 108 (OMIM:301024, 2/5)
- SPG11 (SPG11 vesicle trafficking associated, spatacsin): Autosomal recessive spastic paraplegia type 11 (ORPHA:2822, occasional)
- SPTBN1 (spectrin beta, non-erythrocytic 1): developmental delay, impaired speech, and behavioral abnormalities (OMIM:619475, 1/29)
- TAOK1 (TAO kinase 1): developmental delay with or without intellectual impairment or behavioral abnormalities (OMIM:619575, 6/20)
- THOC2 (THO complex subunit 2): X-linked intellectual disability-short stature-overweight syndrome (ORPHA:457240, frequent)
- TMEM218 (transmembrane protein 218): Joubert syndrome 39 (OMIM:619562, 2/4)
- TRHR (thyrotropin releasing hormone receptor): Resistance to thyrotropin-releasing hormone syndrome (ORPHA:99832, frequent)
- TRIP4 (thyroid hormone receptor interactor 4): Congenital muscular dystrophy-respiratory failure-skin abnormalities-joint hyperlaxity syndrome (ORPHA:486815, occasional)
- UNC45B (unc-45 myosin chaperone B): myofibrillar myopathy 11 (OMIM:619178, 1/1)
- USP7 (ubiquitin specific peptidase 7): Hao-Fountain syndrome due to 16p13.2 microdeletion (ORPHA:500055, occasional)
- ZBTB7A (zinc finger and BTB domain containing 7A): macrocephaly, neurodevelopmental delay, lymphoid hyperplasia, and persistent fetal hemoglobin (OMIM:619769, 7/10)
